# CCDC169SOHLH2

Organism: Homo sapiens
Source: ChEA3, ARCHS4 co-expression library
Content: the 300 genes whose expression follows the factor's most closely across public RNA-seq samples

Co-expressed genes (300):
ACSBG2, FSCB, SMCP, UBQLN3, PGK2, TCP11, BPIFA3, CCDC196, SPATA3, TSSK2, TPD52L3, SPATA31D5P, TPPP2, VN1R32P, ODF1, CABS1, MS4A14, SPZ1, TSSK1B, SPATA31F1, AKAP4, UBQLNL, PRM2, KIF2B, PRR30,
PRNT, GOLGA6D, SPATA31D1, TRIM42, FUNDC2P2, RGS22, GARIN5B, CIMAP1D, SMKR1, SPATA31A5, SPATA31C2, DUSP21, TXNDC2, SPPL2C, SPATA31A3, TMCO5B, SPATA31A1, ACTRT2, TBC1D3P1, SPATA31D3, GOLGA6L22, ZCCHC13, BOD1L2, GOLGA6B, GTF2IP12,
GOLGA6L2, SRRM5, SPATA31F2P, GARIN1B, CCDC54, LRTM3, GARIN3, TBC1D3F, GOLGA6L7, FNDC8, ADAM6, TBC1D28, FAM187B, DNAJB8, LELP1, RNF151, GOLGA6L6, NSUN4, HOMER2P2, SPANXN5, CALR3, GARIN6, PCSK4, TBC1D3G, SPATA31C1,
GOLGA6L5P, TBC1D3P2, PPP1R2C, NUP210P1, STPG3, GOLGA6L10, H1-7, RNASEH1P2, GTF2IP20, ZDHHC19, UBL4B, TSSK6, SH3GL3, LRRIQ4, CPAP, RNASE11, TBC1D3B, MROH5, LRRC37A6P, CST8, GOLGA6L3P, PROCA1, CABYR, ACTL7B, CTAGE1,
SUN5, PRM3, CFAP144P1, CCDC188, PDSS1P2, HLA-F, PRSS37, TEX38, GIGYF2, OR7E156P, OR11K1P, OR2H1, ETNK2, FBXO39, ACTRT1, TBC1D26, TNP1, GTSF1L, FAM186A, SPATA32, HOMER2P1, ALMS1, OR7E104P, SPATA19, GOLGA6A,
GOLGA2P6, HMGB4, HNRNPLP2, GOLGA6C, FAM238B, TMEM191C, SPATC1, PRM1, TRMT5, TMEM31, DNAJC4, ANKRD30BP3, GOLGA8T, ARL2BPP3, SPATA31A6, CCDC185, MEIOC, SPATA31E1, CLK2P1, TTLL6, EVX2, PAGE3, CCDC136, LRRC37A11P, AKAP1,
CCDC187, LRRC37A9P, DRICH1, NT5C1B, TMPRSS4, TMEM191A, GARIN4, SLFNL1, GOLGA8F, NPIPB4, GARIN2, TTLL8, AXDND1, RGPD3, GOLGA6L17P, H1-9P, CCDC63, HSFY1P1, CAPZA3, NUPR2, CIMIP4, SLC25A1P3, SPANXN1, SNX33P1, AP2A1,
MARCHF10, RAD21L1, NEFHP1, CCER1, MTRNR2L11, LRRC37A12P, NPIPB7, GPX5, GTF2IP2, CBY2, GOLGA8G, ACTL7A, OR7E106P, TEKT5, CYLC2, NPIPB6, MYH7B, ZIM2, ACTL9, PFN3, TSKS, DCAF1, HSPA1L, ELOA2, MROH7,
PRSS58, RNF148, AGAP13P, GOLGA8K, LINC01347, DNAAF3, POLR1HASP, SPATA12, HSFY1, IRGC, TBATA, DUSP15, UBE2DNL, ISG20L2, EIF4BP8, RPL31P57, IQCF6, POTED, HCN4, RIMBP3, DCDC2C, TMEM191B, SPEM1, KNCN, FAM217A,
TBC1D3, SEMG2, SEMG1, GARIN1A, LMNTD2, SPATA18, LRRC37A3, ODF2, TBC1D3I, IL6RP1, ANKRD53, SEBOX, MEX3B, DBIL5P, HSFY2, LRRC52, CEP152, OR5E1P, OR7E101P, RGPD8, TSPAN16, MTCYBP8, PLCZ1, SUMO1P1, DNAJB3P,
LRRC37A17P, SSMEM1, GOLGA8UP, AKNAD1, FAM153A, VCX2, CDK11A, KRT33A, TBC1D3H, TEX26, VCY, VCY1B, MAPRE1P3, SOX30, TSSK3, GOLGA8O, MTND5P7, MEX3D, OR6X1, IGLVIV-64, SSUH2, CLPB, TMCO5A, PRSS54, TP53TG3HP,
NT5DC4, GOLGA6L4, TRAV15, CCDC87, USP6, ST6GALNAC2, SATL1, LPIN1, MTCO2P18, ABT1P1, SIGLECL1, ZP3RP, PHF7, VWA3B, SLCO6A1, LOXHD1, RTP5, AKAP3, MTPAP, HSPA4L, SPDYE10, EVX1, ZMYND15, CSNK1G2P1, SLC35G6
